# hsa-miR-30e-5p (part 2 of 2)

Organism: Homo sapiens
Source: DIANA-TarBase v9

Targets supported by HITS-CLIP, continued:
AGPAT5, ERCC4, RHOT1, USP1, ZBED1, PDS5B, HACD2, MFSD8, PAN3, SLC37A1, PIP4P1, EFNA5, CCDC117, TNKS, CNOT11, CDK6, APPBP2, FOXO3B, TSLIG3A, MOSPD2, F5, C18orf54, KIF13A, NKAIN4, GCC2,
METAP2, ABL2, TAF6L, CADM2, SERPINB9, DTX3L, ZDHHC17, MRPL48, PIK3R4, ZNG1A, COPB1, SIPA1L3, EME2, CTC1, TMEM245, ADGRA3, TRIP11, VAT1L, TES, SUN1, PRKCI, DBI, RIF1, NUFIP2, PLS3,
ATAD3A, TIMM17A, ATRX, TMOD2, HIVEP3, TUG1, POLR1B, ALG9, REV1, SLC30A5, ADAM17, PTPRR, PDE8B, NPHP3, RGL1, APBB2, ABHD18, KIF2A, EBF4, N4BP2L2, EEF1G, TP53INP2, HMCN1, CHMP7, CHD6,
NID1, FAM234B, VPS13A, FNBP1, SLIT2, SENP2, ORC5, EIF3E, BCL11A, GXYLT1, SIDT2, NCOR1, DSP, UBXN7, CFH, DMXL1, HELZ, CEBPZ, SECISBP2, NPAS2, TBC1D15, RASD1, AGPS, TCEAL7, VAV2,
LRATD2, CERK, ASXL2, ZMYND11, LMBR1, ANAPC7, APPL1, CANX, EIF3F, UACA, SOS2, SIRT1, FRAS1, FNDC3B, STARD7, SCG5, TRIM71, FAM219A, CNEP1R1, DGKE, MFSD11, ANKS1B, FAM217B, THAP11, WNK3,
FBXL17, BCL6, TBC1D9, PIK3CA, MINPP1, FUCA1, P4HA1, PLXNA2, TMEM47, ZZEF1, AHI1, SERINC1, KDSR, STC1, NTPCR, PCID2, ADSL, UST, SNX2, CLSTN3, KDM5C, EDNRA, ZNF786, PDE5A, SRSF11,
EPOP, SEC23B, MMP16, RMI1, ZBED4, CYFIP1, JMY, HSPA2, ZSWIM8, MYCBP2, ENSG00000285330, BIRC6, ZMYM4, TMPPE, RBPMS2, NFIA, TXNRD3, ADCY2, ATAD2B, SLC25A13, TMC4, CHFR, SPG21, PTPRD, ARMCX6,
DLGAP4, RNF157, OGFRL1, ARMC8, RPS19, CHST14, CLSTN2, LRP11, ERAP1, NUP153, CD81, IQCB1, RAD23A, GLB1, ATP6V1C1, MRPL16, FZD6, CYP51A1, MARCHF4, GULP1, SIK3, INTS2, MFAP3L, DOCK5, ERBIN,
VRK2, TIPARP, VPS8, MIMS1, CTSB, LCORL, CTBP2, TC2N, UNC50, PRIMPOL, SMCHD1, MAPK14, EIF4A1, WIPF1, KCTD16, HAPSTR1, SEPTIN9, NMD3, TMC7, NCAPD3, MICU2, MEMO1, STK24, ENSG00000282278, PCDHA7,
SPOP, NRP1, IDE, AASDH, YPEL2, ADO, RAPGEF1, GIGYF2, FAM133B, PPWD1, RALGAPA2, STAM2, ARSB, FBXO28, NKAPD1, NRXN1, ESR1, CENPQ, MICB, COLGALT1, METTL8, COMMD3-BMI1, CUL4A, ATAD3C, RORB,
SMAD4, ACTL6A, ALX1, SYNPR, GRIN2D, ZNF662, KCTD5, CFAP97, MYRIP, TRAPPC9, SPOCK3, PLXND1, RICTOR, LONRF1, DIP2B, ZNF264, TEAD3, AIFM3, OBSCN, G2E3, STXBP6, LRIG2, NEK7, RTF1, C1QTNF4,
BRAP, PLPPR4, YIPF3, CTR9, SLC35G2, KLHL4, SCAF4, GPRIN3, JMJD6, NOTCH2NLC, NFATC3, CDCA2, UBE2R2, NT5DC1, MAPK1IP1L, ADORA2B, CHD9, MAGEE1, KIF26B, ZRANB2, TOR1B, RMND5A, LRRC8B, ACSL4, ACP6,
FAM171B, ADGRL3, NF1, DHX35, ASB2, SLC22A23, SMG6, NIPBL, CTNND2, MTMR6, SRP54, CARF, POMGNT2, OSBPL8, HSDL1, CPSF6, CHD2, GPNMB, FAM199X, MTF2, GAD1, ANKRD40, NANP, SDC2, ADGRA2,
DCAF16, RNGTT, ZNF804A, KCNJ3, RIMS1, TAF10, DZANK1, KBTBD8, BHLHE41, GPR139, HOXA13, MAP4K4, TTLL7, RB1CC1, ARHGAP32, NAA15, ENSG00000267168, RNF169, LRRTM3, SPTSSB, RALGPS1, NFKB1, ENSG00000272442, OSTM1, ASTN2,
CAPRIN1, CDH20, PLAU, POGZ, DSCAM, ERLIN2, CNRIP1, H2BC5, SPECC1L, JOSD1, RASA3, CHTF18, CLCN4, FBXO11, DCP2, ZNF616, COL13A1, LMTK3, LAMC3, PPP4R2, DENND4C, PPP2R5A, TIMMDC1, ADAM23, SYNRG,
KSR1, APPL2, SYT16, CTCF, ROR1, MCF2L2, DET1, PRR12, HDGFL3, TOGARAM1, SF1, ZNF25, SYTL5, GSK3A, RAB11FIP4, EPB41, POLR1A, PRKRA, SLC12A2, KCTD15, PDZRN3, RAB5B, SLAIN2, RHOBTB1, CAMK2A,
IARS2, RASGRP3, LMO3, HECW2, EXOSC6, WRN, ZBTB33, SYCP2, SPCS1, MTHFD2L, BMPR2, OVOL1, DCUN1D5, SCN9A, ZNF587, MSANTD7, PTTG1IP, COG5, ACTR10, PRICKLE1, TTC39B, ADSS2, KXD1, OSBPL6, CDH13,
OLFM2, SERTAD4, B3GAT2, ITPR2, THSD4, MARCHF8, ARHGEF12, ACBD5, AMMECR1L, SAMHD1, NELFCD, THOC5, BTF3, SF3B3, NIPSNAP3A, EPC2, TRAPPC14, GRINA, GHITM, CAND1, ZFYVE21, VAPA, LYST, UMPS, TANK,
CDK14, EEF1AKMT3, AQP4, STRN, RBM27, NRXN3, DIP2A, MED15, ABCC9, KLF5, UPF2, ST8SIA4, ERC1, UFM1, TBL1X, DHX30, RAB4B, DYNC1I2, STXBP1, DDX60, PSMB2, KCTD12, LGALS8, TGDS, ENSG00000264058,
WDR1, KLHDC9, XAB2, ANXA7, ATMIN, ANKHD1-EIF4EBP3, ARF4, KBTBD2, PRDX4, SRSF12, EPDR1, MAPK10, VRK1, RBM12, KIF5C, NFRKB, ARHGAP10, G3BP2, ADAM12, HMGB1, PPP2CB, GATD1, GRIA3, KIAA0930, GALNT3,
DOCK7, ELAPOR2, ZNF652, KIF4A, AGL, CMTM6, KDM5B, HEPACAM2, RNF146, UBE2Z, PIK3C2B, RAB30, LNPEP, AK4, ACER3, LRRC42, EMSY, SLC35F5, PLEKHA5, ZYG11B, LRRTM2, MYH14, PCDHA1, AP1S2, SLC1A1,
WTAP, SAMTOR, GOLM2, ARHGEF28, CCDC50, TMEM144, CDC7, ERG, VEGFA, EEIG2, ZMYM2, NCOA1, NIPA2, PDCD2L, MATCAP2, BZW2, GPR150, CHST1, ARL2BP, GPR12, TMEM87B, ACVR2B, ANKRD52, TGFB2, CADPS2,
ADRB1, FAM43A, M6PR, UNKL, PCDHA11, H2AZ2, SLC24A1, C8orf88, MCM6, PYGB, SWAP70, UBAP2L, ATP5F1B, CRLF3, OTUD7B, YBX3, SRSF1, FAM229B, NDFIP2, CELF4, U2AF1L4, AFG2A, ELF4, RDH10, ST6GALNAC5,
BAALC, CNOT10, CNR1, MET, MYO9A, RPL8, MAP9, EED, TUBGCP5, SMC1A, NALF1, PLCL1, PPM1E, PI4KB, ZDHHC3, SLC16A6, SNRPB2, CCPG1, SOX10, PKP4, KATNBL1, BCL2L1, POFUT3, TMEM33, SLC25A43,
EML6, PDZD8, EIF1AX, RAB21, UBE2K, ATRNL1, SEMA6C, CALM2, QNG1, BNIP3, ELP2, DENND6A, CSNK2B, PLXDC2, ENTPD4, MED13, PWP1, BAZ1A, GABRA2, COL8A1, LMAN1, TRPC4AP, GALNT11, ATRN, PCDHGC4,
TRMT2A, EPHA7, KLHL29, CISD2, ALDH1A3, ABCE1, CDK5RAP1, NYAP2, ATF7, WAC, FREM2, MID1IP1, OLA1, RPS14, SOS1, CD36, SNAPC1, MBNL2, CCT5, TXNDC11, BCR, RPL34, PTCD3, RASGEF1A, AFF2,
GPR158, DDAH1, PI15, CAMSAP2, FMR1, NCAM1, PTPN21, JARID2, RFK, CLPB, SLC2A6, DYRK2, VPS33A, FBXO16, RBM47, SLC15A4, C4orf46, CGN, YWHAQ, CLTCL1, LRRC1, CEP41, DSTN, SEMA3E, CDC42SE1,
ABLIM1, CA10, PAQR5, PPME1, LYPD6, ZXDA, PNISR, MED12, SEC24D, CRIM1, MYBL1, PDAP1, ABI3BP, FCMR, TYW5, METTL14, AKIRIN1, PCNX1, GRB10, NUP155, SEPTIN8, ATP6V0A1, TARS3, CTTN, ADCY5,
VWF, SANBR, ENY2, VPS53, SLC45A3, PTPN14, PTPRZ1, SPAG9, ADCY6, B2M, CSGALNACT2, SEH1L, RAPGEF4, ZCCHC10, MAP2, ZNF780A, GALNT18, DNAJC6, LMX1B, SLC41A2, ZBTB24, NAPB, ETF1, ZNF710, PTPMT1,
RAI14, CPEB1, C2CD5, C14orf119, ABCC5, DDX21, SECISBP2L, XPOT, LYSMD2, IAH1, LRCH4, DGKH, FARSB, ENSG00000291315, RGPD2, SMNDC1, CCSER2, HSPA4L, GLCE, SEZ6, ADAMTS12, FKBP14, PITPNM2, PPHLN1, CAMLG,
HNRNPA0, SOX11, CUL2, SEZ6L2, DNAJC24, SH3BGRL, SLC4A4, LTN1, ZCCHC8, CCNY, ZNF226, TCF12, NPAT, ARMCX1, NDUFC2, BZW1, ASH1L, UHMK1, ZNF141, SLC6A15, PLXNA1, AXIN2, ERGIC1, DCAF17, ARL6IP6,
PSD3, U2AF2, FSTL1, GFPT2, VAMP3, BICD1, NPEPPS, CDC23, AKAP6

Targets supported by HITS-CLIP, Luciferase Reporter Assay (1):
NOTCH1

Targets supported by HITS-CLIP, PAR-CLIP (666):
AASDHPPT, ABHD10, ABHD2, ACAP2, ACAT1, ACP2, ACTN1, ADAM9, ADAMTS3, ADAR, AFF4, AGO2, AHCY, AKAP10, ALDH2, ALDH9A1, ANAPC16, ANKIB1, ANKRA2, ANKRD50, ANKS1A, ANLN, AP1G1, AP2A1, AP3B1,
AP3D1, AP5M1, APC, API5, APLP2, APP, ARCN1, ARF1, ARFGEF1, ARHGAP12, ARL1, ARL4A, ARL5B, ARRDC3, ATF2, ATG12, ATL2, ATP11A, ATP13A1, ATP2A2, ATP6V1B2, ATP8A1, ATXN1, ATXN2, AVL9,
B4GALT5, B4GALT6, BAG4, BAZ2B, BBX, BCL10, BCL9, BLOC1S2, BLTP2, BLTP3B, BNIP2, BPTF, BRD1, BRD10, BRD3, BRD4, BRWD1, BTBD7, C21orf91, C5orf15, CACHD1, CALM1, CALR, CAPZA1, CARS1,
CBLL1, CCDC186, CCDC6, CCDC97, CCNB2, CCND2, CCNE2, CCNI, CCNT1, CCNT2, CCP110, CCT7, CD2AP, CD46, CDC37L1, CDC73, CDCA7, CDH2, CDH3, CDK12, CDS2, CECR2, CELF1, CELF3, CELSR3,
CEP120, CEP128, CEP135, CEP350, CEP76, CFL2, CHD1, CHD7, CHMP1B, CHMP2B, CHRM3, CHST2, CILK1, CLMN, CLPTM1, CLTC, CMTM4, CNIH1, CNOT1, CNOT6, CNOT9, COASY, COBL, COPA, COPS7B,
COX10, CPSF2, CRYZ, CSDE1, CSNK1A1, CSNK1G1, CTDSPL2, CTNND1, DBN1, DCAF12, DCBLD1, DCBLD2, DDHD1, DDX24, DDX5, DENND11, DENND1B, DESI2, DHPS, DHX36, DHX40, DHX9, DLG1, DLL4, DNAJB6,
DNAJC13, DNM2, DNMT1, DOT1L, DR1, DSEL, DUSP16, DUSP7, DYNC1LI2, E2F7, EDC3, EDEM3, EFNA3, EIF2AK1, EIF2B1, EIF4E, EIF4G2, ELF1, ELK3, ELOVL5, EML4, EMP2, ENOPH1, ENPP5, ERH,
ERLIN1, EXOC5, EXOSC10, EZH2, F11R, FAM168A, FAM91A1, FASN, FAT1, FBXO45, FEM1B, FIGNL1, FIP1L1, FKBP1A, FLNC, FLVCR1, FN1, FNDC3A, FNIP1, FNIP2, FOSL2, FOXA1, FOXK1, FOXN2, FOXP1,
FRS2, FRYL, FST, FUS, FYCO1, FZD3, GALNT1, GALNT2, GALNT7, GCLM, GEMIN4, GFM1, GJA1, GLCCI1, GLO1, GLS, GMEB2, GNA13, GNB4, GNPNAT1, GNS, GOLGA1, GOLGA4, GORASP2, GPR157,
GRHL2, GRK3, GSPT1, GUCD1, GUF1, H2BC9, H6PD, HACD3, HCFC2, HDAC5, HIPK1, HIPK2, HK1, HNRNPA1, HNRNPAB, HNRNPD, HNRNPH2, HNRNPK, HOXA1, HUWE1, HYCC2, ICMT, IER2, IER5, IFFO2,
IGF1R, IKZF2, INPP5F, IPMK, IPO7, IRF2BP2, IRGQ, IRS2, ITGA5, ITGA6, ITGAV, ITPK1, ITPR3, ITSN1, JAK1, JUNB, KALRN, KBTBD6, KCTD20, KDM2A, KIF11, KIF1B, KIF20A, KIF5B, KLF10,
KLF9, KLHL2, KLHL20, KMT2A, KMT2C, KNL1, KPNB1, KRAS, LAMP2, LAPTM4A, LCLAT1, LCOR, LEMD3, LIFR, LIN9, LOC128125822, LPGAT1, LRIG1, LRP6, LRPPRC, LRRC58, LRRC8D, LYAR, MAFG, MAL2,
MALT1, MAML1, MAN1A2, MANBAL, MAP3K1, MAP3K12, MAP3K3, MAP3K7, MAPK6, MAPK8, MAPRE1, MARCHF6, MARCKS, MAT2A, MBNL1, MDM4, MED13L, MED31, MEF2D, MFHAS1, MFN1, MIA3, MIER1, MIER3, MLXIP,
MMD, MPRIP, MRPL52, MSH2, MSI2, MSL2, MTA1, MTCL2, MTDH, MTREX, MYBL2, MYC, MYH9, MYL12B, MYLIP, MYO1C, MYO5A, MZT1, NAA50, NACC2, NAP1L1, NBN, NCEH1, NCKAP1, NCOA3,
NDUFS5, NECAP1, NHSL3, NOL11, NOL4L, NOL6, NOLC1, NOP58, NPLOC4, NR1D2, NRBP1, NRIP1, NUCKS1, NUDT3, NUP188, NUP58, OBI1, OGA, ORC2, ORMDL1, OSBPL11, OSBPL3, OSER1, PABPC1, PAFAH1B1,
PAG1, PALS1, PAPOLA, PAWR, PCF11, PCGF3, PDCD10, PDCD4, PDE4B, PDE7A, PDIK1L, PDRG1, PEDS1-UBE2V1, PERP, PGM1, PHETA1, PHF13, PHTF2, PICALM, PIEZO2, PIP4K2A, PIP4K2B, PITX1, PJA2, PLA2G12A,
PLAGL2, PLCG1, PLEKHA3, PLIN3, POGLUT3, POLR2M, POU2F1, PPARGC1B, PPIL3, PPM1A, PPP1CC, PPP1R18, PPP2R2A, PPP3CB, PPP3CC, PPP4R1, PPP4R3A, PPP6R3, PRDM1, PRDM2, PREP, PRKAA2, PRKAB2, PRKAR1A, PRKDC,
PRP4K, PRPF40A, PRPF8, PRR14L, PRRC2A, PRTG, PSAP, PSMD6, PSME4, PTBP3, PTGFRN, PTPRG, PUM1, PUM2, QKI, QRICH1, R3HDM1, RAB23, RAB3GAP2, RAB7A, RAB8A, RABGAP1L, RAD21, RAF1, RANBP2,
RAP2A, RARG, RBFOX2, RBM12B, RBM26, RBM3, RC3H2, RCBTB1, REEP3, RFX7, RIC1, RNF11, RNF122, RNF135, RNF138, RNF145, RNF213, RNF44, RO60, RORA, RPL35A, RPRD1A, RPS6KC1, RTKN, RTKN2,
RTTN, S100A10, S100PBP, SALL4, SAMD8, SAR1B, SC5D, SCAMP1, SCAP, SCARB2, SCD, SCML1, SCN2A, SCYL2, SEC24A, SELENOI, SEMA6A, SERPINE1, SESN3, SETD5, SETX, SFXN1, SGCB, SH2B3, SH3PXD2A,
SH3RF1, SLC12A6, SLC2A3, SLC30A1, SLC35A3, SLC35D1, SLC38A7, SLC6A6, SLC7A11, SLC7A6, SLITRK4, SLITRK5, SMAD5, SMAP1, SMARCA5, SMARCD2, SMC3, SNAPIN, SNRNP48, SNX10, SNX18, SNX33, SOCS1, SOCS3, SORL1,
SOX4, SP4, SP8, SPIN1, SPTAN1, SPTBN1, SPTSSA, SRP68, SRPRA, SRSF10, SRSF7, SSR4, SSRP1, SSU72, STAU1, STK39, STRN4, STT3A, STX16, STX2, STXBP5, SUZ12, SYNCRIP, SYP, SYPL1,
TAOK1, TBC1D1, TBC1D2B, TBK1, TBL1XR1, TECPR1, TENT5C, TET2, TFDP1, THBS1, THOC2, THRA, TIAL1, TIGAR, TIMP2, TM9SF3, TMEM106B, TMEM181, TMEM185B, TMEM64, TNFRSF21, TNPO3, TNRC6B, TNRC6C, TOB1,
TOB2, TOMM20, TOP2A, TOP2B, TOR1AIP2, TP53INP1, TRAM1, TRAPPC8, TRERF1, TRIAP1, TRIM33, TRPS1, TTC17, TTI1, TTLL12, TULP4, TXNDC5, TXNL1, UBAC1, UBE2D3, UBE2N, UBE2V2, UBE3A, UBE4A, UBN1,
UGCG, UNG, USP15, USP22, USP34, USP37, USP54, VAT1, VCP, VCPIP1, VIM, VKORC1L1, VPS13B, VPS13C, VPS26B, WASF2, WASL, WDFY1, WDR26, WDR33, WDR43, WDR44, WWTR1, XIAP, XPO7,
YEATS2, YOD1, YTHDF3, YWHAG, YWHAZ, YY1, ZBTB10, ZBTB11, ZBTB18, ZBTB39, ZBTB41, ZBTB44, ZBTB6, ZBTB7A, ZC3H12C, ZC3H4, ZCCHC14, ZDHHC20, ZDHHC5, ZFAND5, ZFC3H1, ZFP36L2, ZFX, ZHX1, ZIC2,
ZMYND8, ZNF180, ZNF367, ZNF507, ZNF516, ZNF532, ZNF608, ZNF644, ZNF680, ZNF746, ZNF770, ZNF827, ZRANB1, ZSCAN29, ZXDB, ZYX

Targets supported by HITS-CLIP, PAR-CLIP, qCLASH (18):
- RPA2 (replication protein A2)
- PPP3CA (protein phosphatase 3 catalytic subunit alpha)
- CCDC71L (coiled-coil domain containing 71 like)
- TDG (thymine DNA glycosylase)
- PSMB1 (proteasome 20S subunit beta 1)
- DDIT4 (DNA damage inducible transcript 4)
- LMBR1L (limb development membrane protein 1 like)
- UBN2 (ubinuclein 2)
- FAM120A (family with sequence similarity 120 member A)
- SPPL3 (signal peptide peptidase like 3)
- SLC7A5 (solute carrier family 7 member 5)
- PROSER1 (proline and serine rich 1)
- ATXN10 (ataxin 10)
- MT-CO1 (mitochondrially encoded cytochrome c oxidase I)
- LIN7C (lin-7 cell polarity scaffold C)
- LDLR (low density lipoprotein receptor)
- SNTB2 (syntrophin beta 2)
- GNAI2 (G protein subunit alpha i2)

Targets supported by HITS-CLIP, qCLASH (28):
ATL3 BLTP3A CARNMT1 CPD CZIB DLG5 DSG2 ENSG00000283321 FAF2 FTH1 GLYR1 HGF HIGD2A IRS1 LHX1 LRRK1 LSM14B MAP3K5 NHLRC2 PITPNB RAPGEF2 REV3L RHEBL1 RHOB RNF103
SKIL SSH1 YWHAE

Targets supported by Luciferase Reporter Assay, PAR-CLIP (1):
SNAI1

Targets supported by PAR-CLIP (478):
ABRAXAS2, AC022137.3, ACOX1, ACTB, ACTG1, ADAM19, ADAM22, ADNP2, AFF1, AHDC1, AHNAK, AHR, ALG10, AMPD1, ANAPC5, ANGEL1, ANKRD13C, ANKRD33B, ANP32E, ANXA11, AP5Z1, APEH, ARHGAP35, ARHGEF2, ARIH2,
ARL8A, ATAD2, ATG16L1, ATG5, ATOSA, ATP10D, ATP13A3, ATP1A1, ATP1B1, ATP6AP1, BCLAF1, BIRC3, BOD1, BRD2, C19orf47, C1QBP, C8orf33, CACNB2, CAMK2D, CAMTA2, CAPZA2, CCDC127, CCDC14, CCDC43, CCDC93,
CCM2, CCNJ, CCR5, CD226, CD83, CDC20, CDC42EP4, CDH7, CDR2L, CENPB, CEP63, CEP85L, CGGBP1, CHD4, CHIC1, CHML, CHP1, CHRNA7, CIZ1, CKAP2, CLN3, CLNS1A, CLPX, CLSTN1, CNOT4,
CNOT7, COG6, COIL, CPAP, CPT2, CS, CSNK1D, CSNK2A2, CSNK2A3, CSTF1, CTDSP1, CYP4F11, DCAF1, DCAF7, DCAKD, DCUN1D1, DDA1, DEPDC1, DEPDC5, DERL1, DHRS7B, DIPK1A, DIS3, DMD, DNAH3,
DNAJC9, DOCK8, DONSON, DUSP12, DVL3, EEF1A2, EEF1D, EEF2, EIF2S2, EIF4A3, ELOA, ELP5, EMC7, ENO1, ENSG00000241489, EPCAM, EPG5, EPHA2, EPS15L1, ERCC6L2, ERF, ERMAP, ESYT1, ETV3, ETV5,
EXPH5, FAM76B, FANCE, FASTKD5, FEM1C, FERMT1, FERRY3, FLNB, FOXO4, FYRD1, GAREM1, GAS6, GATM, GCLC, GCNT3, GET1, GLOD4, GNA11, GNB1, GNPDA1, GOLT1B, GPATCH2, GPATCH3, GSE1, GSTM4,
GTF2E1, GTF2E2, H2AC13, H3-3B, H3-5, HBS1L, HCFC1, HDAC4, HIRA, HNRNPUL1, HOXA5, HOXC13, HOXC6, HSPA8, IDH3A, IFNAR2, IFNGR2, IGF2BP2, IKZF3, IL1A, INPP5D, ITGB4, ITSN2, JUN, KANSL1,
KCMF1, KCNN4, KDELR2, KDM6B, KIAA0513, KLF13, KLF8, KLHL23, KLHL28, KLHL36, KMT2D, KMT2E, KMT5A, KRT19, L3MBTL3, LAMA1, LAMA3, LCMT2, LIMK2, LIN28B, LLPH, LMNB2, LOC128125816, LONP2, LRIG3,
LRRC8C, LSM1, LZIC, MAD2L1BP, MANF, MAPRE3, MAU2, MCL1, MCM5, MED1, MED25, MED6, MEF2A, MEX3C, MFAP1, MGAT1, MIB1, MIEF1, MINK1, MKRN3, MLEC, MOB1A, MOB1B, MOSMO, MPZL3,
MRAS, MRM2, MRPL10, MRPL19, MRPS21, MRPS35, MSMO1, MSN, MT-CYB, MT-ND1, MTRNR2L10, MTRR, MYDGF, NAALADL2, NACA, NAE1, NCAPD2, NCBP3, NCKIPSD, NCOA6, NCOA7, NCS1, NDEL1, NDUFA1, NDUFB2,
NDUFS2, NECTIN1, NEMP1, NFE2L1, NFE2L2, NFKBIA, NFKBID, NHERF2, NKIRAS1, NME6, NOL7, NOP14, NPTN, NR4A2, NRG1, NSDHL, NUAK2, NUDT21, NXPE3, OAZ2, OPTN, ORC6, OTUD6B, PABIR1, PALM2AKAP2,
PAN2, PARP1, PARVB, PBX3, PCDH10, PCM1, PCNX4, PDCL, PDE12, PDE4A, PDE4DIP, PDE6D, PDIA6, PDP2, PELO, PFN2, PIGB, PIK3CD, PJA1, PKM, PLK4, PLPP1, PNKD, POLR3D, PPP1R2,
PPP1R8, PPP2R1B, PPP3R1, PPP5C, PPP6C, PPRC1, PRDX5, PRKAB1, PRPF39, PRRC2C, PSAT1, PSMB6, PSMC4, PSMC6, PSME3, PTGES2, PTPRF, RACK1, RARS2, RBL2, RBPJ, RCSD1, RDX, RELCH, RER1,
RGS1, RGS16, RNF111, RPS11, RPS20, RPTOR, RRM2, RTN4, RTN4R, RUBCN, RUNX1, RUVBL1, SCARB1, SELENOH, SEMA6B, SENP3, SERTAD2, SETD7, SF3B1, SF3B4, SGK3, SGO1, SH3PXD2B, SIKE1, SIX1,
SLC10A7, SLC11A2, SLC25A25, SLC25A44, SLC27A3, SLC35F2, SLC39A10, SLC6A9, SLC7A1, SLFN11, SLU7, SMC4, SMDT1, SMU1, SNIP1, SNRK, SNRPD2, SNX25, SOX9, SP1, SPTLC2, SRCAP, SRF, SRM, SRPK1,
STAMBP, STARD4, STAT2, STAT3, STC2, STEAP1, STIL, STK3, STK35, STRIP1, STRN3, STS, SUCO, SUDS3, SYNJ1, SZRD1, TACSTD2, TAF15, TBC1D10B, TBC1D20, TBCD, TBCE, TCF19, TCF4, TERF2IP,
TET3, TFAP2A, TGFBRAP1, THAP6, TJAP1, TLE5, TLK1, TLR1, TMED7, TMED7-TICAM2, TMEM168, TMEM184C, TMEM192, TMEM203, TMEM223, TMEM230, TMEM43, TMEM68, TNFRSF10D, TPI1, TPRKB, TPX2, TRAF7, TRIM35, TRIM59,
TRIQK, TSEN15, TSEN54, TSHZ2, TSPAN3, TTC21B, TXLNA, TXNL4A, TXNRD1, UBB, UBE2E1, UBE2Q2, UBE3B, UCK1, UQCRC2, USP12, USP32, USP5, UTP23, VCL, VOPP1, VPS11, VPS4A, VPS54, VTI1B,
WDR13, WDR77, WDTC1, WHAMM, WNT7B, XBP1, XPNPEP1, XPO4, ZBED6, ZBTB22, ZBTB25, ZBTB38, ZBTB7B, ZDHHC18, ZDHHC9, ZFP36L1, ZHX2, ZMYM6, ZNF22, ZNF24, ZNF3, ZNF318, ZNF503, ZNF518A, ZNF638,
ZNF718, ZNF765, ZNF830

Targets supported by PAR-CLIP, qCLASH (6):
SLC16A3, MDM2, PTPA, SS18, KL, MT-ND5

Targets supported by TRAP (1):
ZEB2

Targets supported by qCLASH (25):
- BTG2 (BTG anti-proliferation factor 2)
- CLMP (CXADR like cell adhesion molecule)
- CTDSPL (CTD small phosphatase like)
- FBXO7 (F-box protein 7)
- GPAT3 (glycerol-3-phosphate acyltransferase 3)
- H2BC8 (H2B clustered histone 8)
- H4C3 (H4 clustered histone 3)
- MT-ATP6 (mitochondrially encoded ATP synthase 6)
- MT-ATP8 (mitochondrially encoded ATP synthase 8)
- MT-CO2 (mitochondrially encoded cytochrome c oxidase II)
- MT-CO3 (mitochondrially encoded cytochrome c oxidase III)
- MT-ND2 (mitochondrially encoded NADH dehydrogenase 2)
- MT-ND4 (mitochondrially encoded NADH dehydrogenase 4)
- MT-ND4L (mitochondrially encoded NADH 4L dehydrogenase)
- PGAM1 (phosphoglycerate mutase 1)
- PGAM4 (phosphoglycerate mutase family member 4)
- PIM2 (Pim-2 proto-oncogene, serine/threonine kinase)
- PLCG2 (phospholipase C gamma 2)
- RPS24 (ribosomal protein S24)
- SELENOS (selenoprotein S)
- TMEM256-PLSCR3 (TMEM256-PLSCR3 readthrough (NMD candidate))
- UBASH3B (ubiquitin associated and SH3 domain containing B)
- VPS4B (vacuolar protein sorting 4 homolog B)
- WDR41 (WD repeat domain 41)
- ZNF805 (zinc finger protein 805)
